Organism: Caenorhabditis elegans
Source: Alliance of Genome Resources disease annotations
Evidence codes: IEA electronic annotation

Associated genes (6):
- akt-1 (Serine/threonine-protein kinase akt-1): marker via orthology, IEA based on Akt1 (Rno)
- dars-1 (Aspartate--tRNA ligase, cytoplasmic): implicated via orthology, IEA based on DARS1 (Hsa)
- akt-2 (Serine/threonine-protein kinase akt-2): marker via orthology, IEA based on Akt1 (Rno)
- bec-1 (Beclin homolog): marker via orthology, IEA based on Becn1 (Rno)
- atg-7 (Ubiquitin-like modifier-activating enzyme ATG7): marker via orthology, IEA based on Atg7 (Rno)
- daf-16 (Forkhead box protein O): marker via orthology, IEA based on Foxo4 (Rno)

Further genes annotated to more specific terms (82):
cpt-1 spas-1 gtl-2 cyp-14A3 alh-13 Y38F1A.2 nte-1 W03F9.4 hpo-13 ubh-3 F39H2.3 hrdl-1 lad-2 seip-1 ampd-1 pcyt-2.1 clp-4 spg-7 cyp-14A4 unc-104 catp-5 nfu-1 clp-1 clp-3 mars-1
nipa-1 wshc-5 clp-7 F56B3.6 catp-7 ept-1 ppgn-1 yop-1 Y47C4A.1 spc-1 T19C3.4 catp-6 ubh-2 ret-1 rpt-3 klc-2 Y82E9BR.3 T03F6.6 sod-5 Y71A12B.10 ubh-1 hsp-60 clp-6 sax-7 lhgd-1
snpc-4 tfg-1 unc-116 cyp-14A1 cyp-33C9 snb-2 ima-3 ntfc-1 ipla-1 pcyt-2.2 fars-2 cyp-14A2 glt-4 atln-1 blos-8 R08F11.1 cyp-23A1 F37A4.1 tbcb-1 sod-1 snb-1 fath-1 T26C5.3 cyp-14A5 spg-20
pifk-1A T23B5.4 nte-2 fic-1 nmgp-1 H43I07.1 erl-1

Disease: paraplegia
Severe or complete loss of motor function in the lower extremities and lower portions of the trunk. This condition is most often associated with SPINAL CORD DISEASES, although BRAIN DISEASES; PERIPHERAL NERVOUS SYSTEM DISEASES; NEUROMUSCULAR DISEASES; and MUSCULAR DISEASES may also cause bilateral leg weakness.
Identifier: DOID:607
Synonyms: ataxic paraplegia; Cerebral Paraplegia; Flaccid Paraplegia; lower paraplegia; Paralysis, Legs; Paralysis, Lower Extremities
Parent terms: is a central nervous system disease; is a Paralysis
Child terms with annotated genes: SPOAN syndrome (1); hereditary spastic paraplegia (81)
